microRNA set: GO0048711 positive regulation of astrocyte differentiation
Species: Homo sapiens
Database: miEAA, miRWalk GO mature

microRNAs (39):
hsa-miR-34b-3p, hsa-miR-223-3p, hsa-miR-27b-3p, hsa-miR-124-3p, hsa-miR-16-5p, hsa-miR-26b-5p, hsa-miR-449a, hsa-miR-24-3p, hsa-miR-23a-3p, hsa-miR-129-5p, hsa-miR-30e-3p, hsa-miR-330-5p, hsa-miR-378a-3p, hsa-miR-296-3p, hsa-miR-34a-5p, hsa-miR-215-5p, hsa-miR-125b-5p, hsa-miR-103a-3p, hsa-miR-181a-5p, hsa-let-7b-5p, hsa-miR-144-3p, hsa-miR-335-5p, hsa-miR-590-3p, hsa-miR-199b-5p, hsa-miR-125a-5p,
hsa-miR-34c-5p, hsa-miR-10b-5p, hsa-miR-615-3p, hsa-miR-524-5p, hsa-miR-199a-5p, hsa-miR-222-3p, hsa-miR-30a-5p, hsa-miR-23b-3p, hsa-miR-9-5p, hsa-miR-326, hsa-miR-92a-3p, hsa-miR-346, hsa-miR-26a-5p, hsa-miR-192-5p
